Organism: Mus musculus
Source: miEAA, GO Annotations indirect mature

microRNAs (2):
mmu-miR-17-5p, mmu-miR-301b-3p

microRNA set: protein adenylyltransferase activity (GO:0070733)
